phosphoric diester hydrolase activity
Nakaseomyces glabratus CBS 138, Gene Ontology annotations

Catalysis of the hydrolysis of a phosphodiester to give a phosphomonoester and a free hydroxyl group.

Identifier: GO:0008081
Parent terms: is a phosphoric ester hydrolase activity
Child terms with annotated genes: cyclic-nucleotide phosphodiesterase activity (3); phosphodiesterase I activity (1); D-type glycerophospholipase activity (1); sphingomyelin phosphodiesterase activity (1)
Aspect: molecular function
Evidence codes: IEA electronic annotation

Genes annotated directly: enables, IEA (8):
PDE2, CAGL0J07040g, TRL1, CAGL0E05654g, CAGL0C05533g, CAGL0K06875g, CAGL0H07667g, CAGL0A01177g

Further genes annotated to more specific terms (4):
CAGL0E06556g, CAGL0F08173g, CAGL0H05885g, CAGL0J04356g
